Compound: THIOCOLCHICINE
Species: Homo sapiens
Database: Probes & Drugs

Targets (15):
- TUBA1B (tubulin alpha 1b): biochemical pActivity 6.19
- TUBA1C (tubulin alpha 1c): biochemical pActivity 6.19
- TUBB (tubulin beta class I): biochemical pActivity 6.19
- TUBA1A (tubulin alpha 1a): biochemical pActivity 6.19
- TUBB3 (tubulin beta 3 class III): biochemical pActivity 6.19
- TUBB2A (tubulin beta 2A class IIa): biochemical pActivity 6.19
- TUBB4B (tubulin beta 4B class IVb): biochemical pActivity 6.19
- TUBB1 (tubulin beta 1 class VI): biochemical pActivity 6.19
- TUBB2B (tubulin beta 2B class IIb): biochemical pActivity 5.85
- TUBB6 (tubulin beta 6 class V): biochemical pActivity 6.19
- TUBB4A (tubulin beta 4A class IVa): biochemical pActivity 6.19
- TUBA3C (tubulin alpha 3c): biochemical pActivity 6.19
- TUBA4A (tubulin alpha 4a): biochemical pActivity 6.19
- TUBB8 (tubulin beta 8 class VIII): biochemical pActivity 6.19
- TUBA3E (tubulin alpha 3e): biochemical pActivity 6.19
